# mh2

Organism: Homo sapiens
Source: Harmonizome dataset GeneRIF Biological Term Annotations
Set type: biological term
Association: gene-biological term associations from literature-supported statements describing functions of genes
Measurement: association by literature curation

Genes (7):
- ZFYVE9 (zinc finger FYVE-type containing 9)
- SMAD2 (SMAD family member 2)
- SKI (SKI proto-oncogene)
- SMAD6 (SMAD family member 6)
- SMAD3 (SMAD family member 3)
- NUP214 (nucleoporin 214)
- SMAD4 (SMAD family member 4)
